Organism: Saccharomyces cerevisiae S288C
Source: Saccharomyces Genome Database phenotype annotations

Genes whose perturbation gives this phenotype (5):
- PRX1 (thioredoxin peroxidase PRX1): null, classical genetics PMID:26024642
- GSH1 (glutamate--cysteine ligase): null, classical genetics PMID:26024642
- TRR2 (thioredoxin-disulfide reductase TRR2): null, classical genetics PMID:26024642
- SOD1 (superoxide dismutase SOD1): null, classical genetics PMID:26024642
- GSH2 (glutathione synthase): null, classical genetics PMID:26024642

Phenotype: resistance to chemicals: decreased (auranofin)
Parent terms: is a resistance to chemicals: decreased
